# XSJ-10

Organism: Homo sapiens
Source: Probes & Drugs

Targets (12):
- HDAC1 (histone deacetylase 1): biochemical pActivity 7.94
- HDAC10 (histone deacetylase 10): biochemical pActivity 7.11
- HDAC11 (histone deacetylase 11): biochemical pActivity 7.14
- HDAC2 (histone deacetylase 2): biochemical pActivity 8.0
- HDAC3 (histone deacetylase 3): biochemical pActivity 8.05
- HDAC4 (histone deacetylase 4): biochemical pActivity 7.12
- HDAC5 (histone deacetylase 5): biochemical pActivity 7.12
- HDAC6 (histone deacetylase 6): biochemical pActivity 7.17
- HDAC7 (histone deacetylase 7): biochemical pActivity 6.92
- HDAC8 (histone deacetylase 8): biochemical pActivity 7.05
- HDAC9 (histone deacetylase 9): biochemical pActivity 7.08
- PLK1 (polo like kinase 1): biochemical pActivity 7.75
